Curated Gene Ontology annotations of one organism
Evidence codes: ISS sequence or structural similarity

host cell endoplasmic reticulum membrane (cellular component, GO:0044167)
- P35764 (Genome polyprotein): located in, ISS

Organism: Louping ill virus (strain 31)
